# FOXL2 (forkhead box L2)

Organism: Homo sapiens
Source: ChEA3 tissue library, brain
Content: genes co-expressed with the factor in samples of this tissue

Co-expressed genes (300):
GLUD1P4, KRTAP19-5, PHLDA2, MRNIP, LONRF3, RP11-328J14.2, STC2, GSC, RPS27A, CDSN, NR0B1, IL31RA, HSPA5, SQSTM1, TNFRSF12A, SLC16A3, FTH1, TBX3, CCDC80, HHEX, CAVIN1, CAPN12, DSTN, EIF2S2, BATF3,
CPA4, RP11-641D5.1, BCL9L, LAMP1, KLF2, MYOCD, CD63, DDR2, SHOX2, ACTN1, C5orf46, RP11-603J24.9, QSOX1, CCR7, RP11-481H12.1, RPS28, CCN1, TPM2, RPL27A, TAP2, LYPD1, KHSRP, ATF3, GADD45A, TLX2,
PSMC1P10, CBX3P7, TPM4, FN1, MYL9, ZNF469, CETN3, ETS1, NIBAN1, UGCG, NQO1, MMACHC, NTMT1, C19orf38, PERM1, HSP90B1, DSC3, MYOF, FST, API5P2, PLP2, RPS27L, JPH2, KRT34, RRBP1,
CHMP4B, TXNRD1, UBE2Z, FOXC2, INHBA, POLR2E, LMO7, TLE4, CTC-232P5.4, ACTN4, PSMC1P6, UBE2J2, AFAP1L1, RP11-179G8.1, TUBA1C, S100A2, PTPN1, PDIA3, HM13, MYH9, GREM1, ZNF653, UBE2S, GCLM, LASP1,
RP11-6B19.3, GATA6, RRAD, KLF6, EIF4G1, PGRMC2, CDKN2A, ERGIC1, JUN, IL26, TMCO4, KIF1C, PIEZO1, DAZAP1, PPIC, PRSS23, TLN1, MSRB3, SOD1P3, NUTM2E, FLNA, CLPTM1L, PABPC1, BCAR1, SIX1,
PXDN, IGSF23, SLC39A5, BTG1, PAPSS2, SBNO2, TMED9, MYO1C, RP11-173G21.1, PLK2, B2M, ASPH, DNAJB11, S100A10, ADAMTS5, SYDE1, RP4-583P15.14, DIO1, SRGN, TM9SF3, COX19, EHD1, EHD2, RAD23B, CALR,
ELF4, IL6, GNG12, CAV2, KLHDC7B, CSRNP1, THBS1, ARPC2, GPAT3, RP11-613F22.6, TRAM2, SLC4A2, CSPG4, THBS2, CD8A, CAV1, FOSL1, MSC, PLIN3, RP11-443P15.2, RP11-601I15.1, SUCLA2P2, TES, S100A3, FOXL1,
CENPB, DOK3, TKT, IRAK1, TPM3, PDGFB, IGFBP1, ARHGAP18, RP11-507K12.1, DIAPH3, SERBP1, CKAP4, RALY, FLNB, SLC7A5, CLIC4, TNPO1, RP11-574K11.31, ULBP2, ARID5A, IRX4, ACO1, SRPX2, AFP, CAP1,
LAMB1, GJD3, CXCL12, ZMAT2, CITED2, PLAAT3, WDR1, SLC39A7, PDGFRB, DPP9, SSR3, TRIM25, VASN, FAM167B, PALM2AKAP2, SNAI2, SYNGR2, ZNF541, UBE2A, PHLDB2, DKK2, TMEM161A, EXT1, AIFM2, TBC1D2,
EMC7, COL5A1, RP11-106M3.2, SRXN1, HMOX1, KLHL5, RP11-270F18.2, NIBAN2, TFE3, P4HB, DAB2, LRRC59, GPRC5A, HNRNPK, TARS1, EPSTI1, CCDC97, RP1-146I3.1, SH2D4A, RNASEK-C17orf49, RP11-126F18.2, CARM1, RBMS1, P3H2, AHR,
KRT80, SURF4, AC013461.1, EMC1, G6PD, KLF5, IGF2R, SMIM10, HEXB, KB-1027C11.4, MICALL1, RP11-311P8.2, COL12A1, PKM, FSTL1, TGFB1, SAMD13, MSN, HDGF, RP11-536C10.12, ITGB1, EIF4A1, ARHGDIA, CATSPER1, ACTR2,
NGF, PPP6R1, RP11-302K17.3, UBALD2, IRX2-DT, GLMP, GADD45B, CTNNAL1, COPZ2, TERT, SECTM1, AMIGO2, BEST1, FURIN, CLMP, LMOD1, NFE2L2, ECE1, IER5, CPZ, IGFBP3, GALNT2, RPL36A, HDLBP, KIF5B
